Organism: Xenopus laevis
Source: Gene Ontology annotations
Aspect: biological process
Evidence codes: ISS sequence or structural similarity

Genes annotated directly (1):
- mmp13l.L (matrix metallopeptidase 13 (collagenase 3) like L homeolog): acts upstream of or within, ISS

GO term: collagen catabolic process
The proteolytic chemical reactions and pathways resulting in the breakdown of collagen in the extracellular matrix, usually carried out by proteases secreted by nearby cells.
Identifier: GO:0030574
Synonyms: collagen breakdown; collagen catabolism; collagen degradation
Parent terms: is a catabolic process; is a collagen metabolic process
